SOX3-related X-linked pituitary hormone deficiency with or without intellectual developmental disorder
Homo sapiens, GenCC gene-disease validity submissions

Identifier: MONDO:0800474

Genes (1):
- SOX3 (SRY-box transcription factor 3): moderate (x-linked, ClinGen) PMID:12428212 PMID:14981518
